Organism: Mus musculus
Source: miEAA, GO Annotations indirect mature

microRNAs (57):
mmu-miR-100-5p mmu-miR-105 mmu-miR-1258-5p mmu-miR-125a-3p mmu-miR-133a-3p mmu-miR-146a-5p mmu-miR-1933-3p mmu-miR-1952 mmu-miR-19b-3p mmu-miR-1a-3p mmu-miR-23b-3p mmu-miR-291a-3p mmu-miR-294-3p mmu-miR-295-3p mmu-miR-301b-3p mmu-miR-302a-3p mmu-miR-302b-3p mmu-miR-302d-3p mmu-miR-3069-3p mmu-miR-3074-2-3p mmu-miR-3093-3p mmu-miR-3095-3p mmu-miR-30a-5p mmu-miR-30b-5p mmu-miR-30c-5p
mmu-miR-30d-5p mmu-miR-30e-5p mmu-miR-324-3p mmu-miR-329-3p mmu-miR-340-5p mmu-miR-342-3p mmu-miR-3473c mmu-miR-362-3p mmu-miR-363-5p mmu-miR-377-3p mmu-miR-384-5p mmu-miR-431-5p mmu-miR-466f-3p mmu-miR-466i-3p mmu-miR-466q mmu-miR-467f mmu-miR-541-5p mmu-miR-5626-3p mmu-miR-669c-3p mmu-miR-669e-5p mmu-miR-672-3p mmu-miR-677-5p mmu-miR-686 mmu-miR-6998-3p mmu-miR-7018-5p
mmu-miR-7025-5p mmu-miR-706 mmu-miR-7220-5p mmu-miR-7b-5p mmu-miR-9-5p mmu-miR-99a-5p mmu-miR-99b-5p

microRNA set: vascular associated smooth muscle cell development (GO:0097084)
